Gene list: TRIGEMINAL GANGLION
Species: Homo sapiens
Database: Enrichr library TISSUES Experimental 2025
Set type: genes or proteins expressed in a tissue or cell type
Resource: https://tissues.jensenlab.org/Search

Genes (259):
RSF1, MXRA7, DDX5, ANXA1, RPL30, JUND, AGAP3, HSPB1, AP1S3, ACTA2, ARV1, IFITM1, PLP1, CD74, HSPA5, CCNI, SERPING1, DDX17, RPL32, PLCD1, EIF1, SPATA9, LONP1, BEX3, TXNIP,
FSCB, S100A5, ATP1B3, NNMT, RAB23, GABARAP, PEBP1, WNT3A, CALR, ANXA5, EGR1, EIF4G2, RPL28, FMOD, NUP210L, SEPTIN7, EIF4B, CST3, UCHL1, EIF4A2, NOP53, VIM, RPS7, FYRD1, TMEM176A,
TOMM40, DNAJC5, COL1A2, RACK1, SFTPA2, APOD, KIF23, OTUD6B, SELENOW, USP48, TOMM7, RPLP2, H3-5, MYL6, HLA-DRB3, GIMAP7, NFKBIA, NSA2, ATF4, NPM1, C1S, DSTN, MGP, RETSAT, SCAND3,
ROMO1, LGALS3, TUBA1A, SDHAF4, HSP90AA1, FAM133A, NDRG1, WDR83OS, CAMK2N2, RPS11, RPL38, PLCD3, COX6C, EEF2, ATP5F1E, OAZ1, UBC, RPL5, RPS27A, RPL37A, SLC38A1, NEFH, CLU, FUNDC1, TIMP1,
SPARCL1, GSN, LGALS1, FTH1, CWC22, YBX1, FAU, RPS17, PLPP3, DCN, HSPA1A, BPHL, SPARC, AFTPH, RPS19, RPS3A, FOS, SLF1, TPT1, RPL18A, HINT1, EIF3L, TMEM130, DYNLL1, SLPI,
RPL34, CSRP1, TMSB4X, LDHA, HNRNPA2B1, PRG2, S100A10, EML6, SOD1, RPL36A, CEBPD, HSPA1B, RPL35A, RPL11, MYL6B, RPS26, RPL23, RPS14, ZNF786, COX6A1, RPS13, HAX1, TMA7, UQCR10, RPS6,
IGFBP7, ABCA8, RPL10A, SRP14, TRIR, RPS27L, AKR1B1, AARS2, SFRP4, TSC22D1, PCDH12, RPL37, PDCD6IP, NPPC, UQCRB, MTCH1, RPL6, RPS15A, MAP1B, RPS25, HNRNPH2, RPS21, ATP5F1B, CRYAB, INO80B,
PRAM1, TSC22D3, RBFOX2, RPLP1, FKBP1C, RPS28, B2M, RPS5, RPL35, RPS24, NOTCH2NLB, PLA2G2A, DDX55, GANAB, GLUL, FUS, RPS4X, PPA1, UBA52, HSP90AB1, TTBK1, RPS18, ITM2B, LAPTM4A, CYP4F12,
CD63, GPX4, RPL19, ITGA5, MORF4L2, RPL27, SLC6A17, PPP2R1A, SNX32, RPLP0, TMSB10, TEX35, NUDT12, ZNF28, CD99, RPL39, GPX3, UBB, RPL4, KMT5C, CYB5R3, PLEKHA7, ZFP36, CD81, PAGE3,
YWHAQ, FSTL1, RPS8, MTPN, GRTP1, RTN4, RPL8, RPS16, RPL9, CEBPB, NEFM, PGAM4, DUSP12, RPL27A, NGRN, CALM2, EPB41L5, PXMP2, STMN2, TAGLN, RPS29, RPS23, RPS9, EEF1B2, VPS52,
SKP1, KLF2, RPS15, HERPUD1, RNASEH2A, MYL12A, IGFBP6, S100B, A2M
